Organism: Mus musculus
Source: Enrichr library MGI Mammalian Phenotype Level 4 2024
Set type: genes associated with a phenotype
Resource: http://www.informatics.jax.org/

Genes (16):
Il15 Src Pgr Prlr Hmx3 Fgfr2 Dlgap5 Cbs Ash1l Wnt6 Kdm3b Ptgs2 Greb1 Ncoa1 Il11ra1 Fkbp4

Set: Abnormal Decidualization MP:0003845
